regulation of histamine secretion by mast cell
Homo sapiens, Gene Ontology annotations

Any process that modulates the frequency, rate or extent of histamine secretion by mast cell.

Identifier: GO:1903593
Parent terms: is a regulation of hormone secretion; is a regulation of inflammatory response; is a regulation of multicellular organismal process
Regulates: regulates histamine secretion by mast cell
Child terms with annotated genes: positive regulation of histamine secretion by mast cell (4)
Aspect: biological process
Evidence codes: IMP mutant phenotype

Shown not to apply (3):
- SNX6 (sorting nexin 6): involved in, IMP PMID:18253931
- VAMP2 (vesicle associated membrane protein 2): involved in, IMP PMID:18253931
- VAMP3 (vesicle associated membrane protein 3): involved in, IMP PMID:18253931

Further genes annotated to more specific terms (4):
PLA2G3 SNX4 VAMP7 VAMP8
